Organism: Mus musculus
Source: Gene Ontology annotations
Aspect: molecular function
Evidence codes: IBA biological aspect of ancestor; IEA electronic annotation; IGI genetic interaction; IMP mutant phenotype; ISO sequence orthology; ISS sequence or structural similarity

Genes annotated directly (3):
- Ghsr: enables, ISS; ISO; IEA
- Ghrhr: enables, IMP PMID:10537133; IGI with Ghrh PMID:8391647; IBA; ISO; 1 more
- Gnrhr: enables, ISO

GO term: growth hormone-releasing hormone receptor activity
Combining with growth hormone-releasing hormone to initiate a change in cell activity.
Identifier: GO:0016520
Parent terms: is a G protein-coupled receptor activity
